Disease: Maffucci syndrome
Species: Homo sapiens
Database: Orphanet rare diseases and associated genes
Description: A rare disorder characterized by multiple enchondromatosis associated with multiple (dark, irregularly shaped) hemangiomas. Less commonly, lymphangiomas are also reported.
Identifier: ORPHA:163634
Parent terms: is a Malformation syndrome with hamartosis; is a Primary bone dysplasia with disorganized development of skeletal components; is a Overgrowth syndrome; is a Syndromic venous malformation; is a Genetic bone tumor; is a Genetic skin vascular disorder; is a Inherited cancer-predisposing syndrome; is a Genetic complex vascular malformation with associated anomalies; is a Skin vascular disease; is a Slow-flow malformation, venous type; is a Rare bone tumor

Associated genes (2):
- IDH1 (isocitrate dehydrogenase (NADP(+)) 1): disease-causing somatic mutation(s), PMID:22057234 PMID:22057236
- IDH2 (isocitrate dehydrogenase (NADP(+)) 2): disease-causing somatic mutation(s), PMID:22057234 PMID:22057236
